Organism: Mus musculus
Source: CellMarker 2.0
Tissue: Neural tube
Condition: normal

Marker genes (1):
- Ncam1 (neural cell adhesion molecule 1): reported as E-NCAM; experiment (PMID 10491261)

Cell type: Neuron-restricted precursor, Neural tube
Papers: Lineage-restricted neural precursors can be isolated from both the mouse neural tube and cultured ES cells. Developmental biology 1999 (PMID 10491261)
